MIR140 (Homo sapiens): relations recorded in curated interaction databases

MIR140 interacts with ADARB1 (BioGRID) [PMID 28431233]; AGO2 (BioGRID) [PMID 31868085]; AIMP1 (BioGRID) [PMID 28431233]; APOBEC3B (BioGRID) [PMID 28431233]; ATF1 (BioGRID) [PMID 28431233]; C1QBP (BioGRID) [PMID 28431233]; CELF1 (BioGRID) [PMID 28431233]; CELF2 (BioGRID) [PMID 28431233]; CRTAP (BioGRID) [PMID 28431233]; CSTF1 (BioGRID) [PMID 28431233]; DARS1 (BioGRID) [PMID 28431233]; DDX1 (BioGRID) [PMID 28431233]; DDX21 (BioGRID) [PMID 28431233]; DDX3X (BioGRID) [PMID 28431233]; DDX49 (BioGRID) [PMID 28431233]; EIF2AK2 (BioGRID) [PMID 28431233]; EPRS1 (BioGRID) [PMID 28431233]; FAM98A (BioGRID) [PMID 28431233]; FUS (BioGRID) [PMID 28431233]; G3BP2 (BioGRID) [PMID 28431233]; HNRNPA0 (BioGRID) [PMID 28431233]; HNRNPA1 (BioGRID) [PMID 28431233]; HNRNPA2B1 (BioGRID) [PMID 28431233]; HNRNPA3 (BioGRID) [PMID 28431233]; HNRNPF (BioGRID) [PMID 28431233].
MIR140 interacts with HNRNPH1 (BioGRID) [PMID 28431233]; HNRNPH2 (BioGRID) [PMID 28431233]; HNRNPH3 (BioGRID) [PMID 28431233]; HNRNPK (BioGRID) [PMID 28431233]; HNRNPL (BioGRID) [PMID 28431233]; HNRNPM (BioGRID) [PMID 28431233]; HNRNPR (BioGRID) [PMID 28431233]; IARS1 (BioGRID) [PMID 28431233]; IGF2BP1 (BioGRID) [PMID 28431233]; IGF2BP2 (BioGRID) [PMID 28431233]; IGF2BP3 (BioGRID) [PMID 28431233]; KARS1 (BioGRID) [PMID 28431233]; KNOP1 (BioGRID) [PMID 28431233]; LARP7 (BioGRID) [PMID 28431233]; LIN28A (BioGRID) [PMID 28431233]; LRPPRC (BioGRID) [PMID 28431233]; MARS1 (BioGRID) [PMID 28431233]; MATR3 (BioGRID) [PMID 28431233]; NOL6 (BioGRID) [PMID 28431233]; NONO (BioGRID) [PMID 28431233]; NUDT21 (BioGRID) [PMID 28431233]; PDCD11 (BioGRID) [PMID 28431233]; PIKFYVE (BioGRID) [PMID 28431233]; PIP5K1A (BioGRID) [PMID 28431233]; PTBP1 (BioGRID) [PMID 28431233].
MIR140 interacts with PTBP3 (BioGRID) [PMID 28431233]; PUF60 (BioGRID) [PMID 28431233]; PUM1 (BioGRID) [PMID 28431233]; PURA (BioGRID) [PMID 28431233]; QARS1 (BioGRID) [PMID 28431233]; RARS1 (BioGRID) [PMID 28431233]; RBFOX2 (BioGRID) [PMID 28431233]; RBM14 (BioGRID) [PMID 28431233]; RBM14-RBM4 (BioGRID) [PMID 28431233]; RTCB (BioGRID) [PMID 28431233]; SF3B1 (BioGRID) [PMID 28431233]; SF3B3 (BioGRID) [PMID 28431233]; SFPQ (BioGRID) [PMID 28431233]; SYNCRIP (BioGRID) [PMID 28431233]; TAF15 (BioGRID) [PMID 28431233]; TRA2A (BioGRID) [PMID 28431233]; TRA2B (BioGRID) [PMID 28431233]; UPF1 (BioGRID) [PMID 28431233]; UTP20 (BioGRID) [PMID 28431233]; YBX1 (BioGRID) [PMID 28431233]; YBX3 (BioGRID) [PMID 28431233].